# MRPS2

Organism: Homo sapiens
Source: Enrichr library huMAP
Set type: proteins that physically interact with the named protein or belong to its complex
Resource: http://proteincomplexes.org/

Genes (14):
- DAP3 (death associated protein 3)
- MRPS14 (mitochondrial ribosomal protein S14)
- MRPS18B (mitochondrial ribosomal protein S18B)
- MRPS21 (mitochondrial ribosomal protein S21)
- MRPS22 (mitochondrial ribosomal protein S22)
- MRPS23 (mitochondrial ribosomal protein S23)
- MRPS25 (mitochondrial ribosomal protein S25)
- MRPS26 (mitochondrial ribosomal protein S26)
- MRPS27 (mitochondrial ribosomal protein S27)
- MRPS28 (mitochondrial ribosomal protein S28)
- MRPS33 (mitochondrial ribosomal protein S33)
- MRPS35 (mitochondrial ribosomal protein S35)
- MRPS7 (mitochondrial ribosomal protein S7)
- MRPS9 (mitochondrial ribosomal protein S9)
